Organism: Canis lupus familiaris
Source: Gene Ontology annotations
Aspect: molecular function
Evidence codes: ISS sequence or structural similarity

Genes annotated directly (1):
- SLC2A4 (solute carrier family 2 member 4): enables, ISS

GO term: D-glucose uniporter activity
Enables the transfer of a solute or solutes from one side of a membrane to the other according to the reaction: D-glucose(out) = D-glucose(in).
Identifier: GO:0015304
Synonyms: glucose uniporter activity
Parent terms: is a hexose uniporter activity; is a D-glucose transmembrane transporter activity
